Disease: brachyolmia
Species: Xenopus tropicalis
Database: Alliance of Genome Resources disease annotations
Description: An osteochondrodysplasia characterized by generalized platyspondyly without significant long bone abnormalities and short stature.
Identifier: DOID:0050690
Synonyms: brachyrachia
Parent terms: is a osteochondrodysplasia
Child terms with annotated genes: brachyolmia-amelogenesis imperfecta syndrome (1)
Evidence codes: IEA electronic annotation

Associated genes (5):
- LOC100494817 (transient receptor potential cation channel subfamily V member 4): implicated via orthology, IEA based on TRPV4 (Hsa)
- trpv4 (transient receptor potential cation channel, subfamily V, member 4): implicated via orthology, IEA based on TRPV4 (Hsa)
- trpv4l (transient receptor potential cation channel, subfamily V, member 4 like, gene 1): implicated via orthology, IEA based on TRPV4 (Hsa)
- trpv4l.2 (transient receptor potential cation channel, subfamily V, member 4 like, gene 2): implicated via orthology, IEA based on TRPV4 (Hsa)
- trpv4l.3 (transient receptor potential cation channel, subfamily V, member 4 like, gene 3): implicated via orthology, IEA based on TRPV4 (Hsa)

Further genes annotated to more specific terms (1):
ltbp3
